# Dna helicases (DNAHEL)

Organism: Drosophila melanogaster
Source: FlyBase gene groups

Recq-like dna helicases (RECQ) (3):
- RecQ5 (RecQ5 helicase)
- Blm (Bloom syndrome helicase)
- RecQ4 (RecQ4 helicase)

Rad3/xpd-like dna helicases (RAD3) (3):
CG11403, Rtel1, Xpd

Unclassified dna helicases (DNAHEL-U) (14):
Dna2, Fancm, hay, Irbp, mle, mtDNA-helicase, mus301, obe, Pif1, PolQ, Rhau, rin, Suv3, Upf1

Mcm family helicases (MCM) (7):
- dpa (disc proliferation abnormal)
- Mcm2 (Minichromosome maintenance 2)
- Mcm3 (Minichromosome maintenance 3)
- Mcm5 (Minichromosome maintenance 5)
- Mcm6 (Minichromosome maintenance 6)
- Mcm7 (Minichromosome maintenance 7)
- rec (recombination-defective)

Ruvb-like dna helicases (RUVB) (2):
- pont (pontin)
- rept (reptin)

Identifier: FBgg0001582
Parent terms: subgroup of Helicases (HEL)
Child terms with annotated genes: Recq-like dna helicases (RECQ) (3); Rad3/xpd-like dna helicases (RAD3) (3); Unclassified dna helicases (DNAHEL-U) (14); Mcm family helicases (MCM) (7); Ruvb-like dna helicases (RUVB) (2)
